# H2afx

Organism: Mus musculus
Source: miEAA, miRTarBase mature

microRNAs (2):
- mmu-miR-24-3p
- mmu-miR-541-5p
